Cell type: Peripheral immune cell, Peripheral blood
Species: Homo sapiens
Database: CellMarker 2.0
Papers: Human microglia regional heterogeneity and phenotypes determined by multiplexed single-cell mass cytometry. Nature neuroscience 2019 (PMID 30559476)
Tissue: Peripheral blood
Condition: normal

Marker genes (1):
- CD44 (CD44 molecule (IN blood group)): experiment (PMID 30559476)
